Organism: Mus musculus
Source: Gene Ontology annotations
Aspect: biological process
Evidence codes: IBA biological aspect of ancestor; IEA electronic annotation; IMP mutant phenotype; ISO sequence orthology; ISS sequence or structural similarity; NAS non-traceable author statement

Genes annotated directly (15):
- Kif28 (kinesin family member 28): involved in, ISS; ISO; IEA
- Borcs8 (BLOC-1 related complex subunit 8): involved in, NAS PMID:25898167
- Kxd1 (KxDL motif containing 1): involved in, NAS PMID:25898167
- Bloc1s2 (biogenesis of lysosomal organelles complex-1, subunit 2): involved in, NAS PMID:25898167
- Tuba1a (tubulin, alpha 1A): involved in, IMP PMID:32184299
- Cdc42 (cell division cycle 42): involved in, ISO
- Arhgap21 (Rho GTPase activating protein 21): involved in, IBA; ISO
- Copg1 (coatomer protein complex, subunit gamma 1): involved in, ISO; IEA
- Borcs6 (BLOC-1 related complex subunit 6): involved in, NAS PMID:25898167
- Kif1b (kinesin family member 1B): involved in, ISO
- Borcs7 (BLOC-1 related complex subunit 7): involved in, NAS PMID:25898167
- Snapin (SNAP-associated protein): involved in, NAS PMID:25898167
- Bloc1s1 (biogenesis of lysosomal organelles complex-1, subunit 1): involved in, NAS PMID:25898167
- Borcs5 (BLOC-1 related complex subunit 5): acts upstream of or within, IMP PMID:32553155 | involved in, NAS PMID:25898167; ISS; IBA; IEA; 1 more
- Hps1 (HPS1, biogenesis of lysosomal organelles complex 3 subunit 1): involved in, IMP (occurs in perinuclear region of cytoplasm) PMID:16249233

Complexes and other annotated entities (1):
- BORC complex: involved in, NAS PMID:25898167

Further genes annotated to more specific terms (77):
- Actr10 (ARP10 actin-related protein 10)
- Actr1a (ARP1 actin-related protein 1A, centractin alpha)
- Actr1b (ARP1 actin-related protein 1B, centractin beta)
- Agbl4 (ATP/GTP binding protein-like 4)
- Agtpbp1 (ATP/GTP binding protein 1)
- Ap3b1 (adaptor-related protein complex 3, beta 1 subunit)
- Ap3b2 (adaptor-related protein complex 3, beta 2 subunit)
- Ap3d1 (adaptor-related protein complex 3, delta 1 subunit)
- Ap3m1 (adaptor-related protein complex 3, mu 1 subunit)
- Ap3m2 (adaptor-related protein complex 3, mu 2 subunit)
- Ap3s1 (adaptor-related protein complex 3, sigma 1 subunit)
- Ap3s2 (adaptor-related protein complex 3, sigma 2 subunit)
- Armc10 (armadillo repeat containing 10)
- Armcx1 (armadillo repeat containing, X-linked 1)
- Armcx2 (armadillo repeat containing, X-linked 2)
- Armcx3 (armadillo repeat containing, X-linked 3)
- Armcx6 (armadillo repeat containing, X-linked 6)
- Bicd1 (BICD cargo adaptor 1)
- Bicd2 (BICD cargo adaptor 2)
- Bicdl1 (BICD family like cargo adaptor 1)
- Bicdl2 (BICD family like cargo adaptor 2)
- Bloc1s3 (biogenesis of lysosomal organelles complex-1, subunit 3)
- Bloc1s4 (biogenesis of lysosomal organelles complex-1, subunit 4, cappuccino)
- Bloc1s5 (biogenesis of lysosomal organelles complex-1, subunit 5, muted)
- Bloc1s6 (biogenesis of lysosomal organelles complex-1, subunit 6, pallidin)
- Cln3 (CLN3 lysosomal/endosomal transmembrane protein, battenin)
- Dctn2 (dynactin 2)
- Dtnbp1 (dystrobrevin binding protein 1)
- Dync1i1 (dynein cytoplasmic 1 intermediate chain 1)
- Fyco1 (FYVE and coiled-coil domain containing 1)
- Hap1 (huntingtin-associated protein 1)
- Hdac6 (histone deacetylase 6)
- Hif1a (hypoxia inducible factor 1, alpha subunit)
- Hsbp1 (heat shock factor binding protein 1)
- Htt (huntingtin)
- Kif13a (kinesin family member 13A)
- Kif13b (kinesin family member 13B)
- Kif16b (kinesin family member 16B)
- Kif1a (kinesin family member 1A)
- Kif1c (kinesin family member 1C)
- Kif5a (kinesin family member 5A)
- Kif5b (kinesin family member 5B)
- Kif5c (kinesin family member 5C)
- Kifbp (kinesin family binding protein)
- Kifc1 (kinesin family member C1)
- Kifc2 (kinesin family member C2)
- Madd (MAP-kinase activating death domain)
- Map1b (microtubule-associated protein 1B)
- Map2k1 (mitogen-activated protein kinase kinase 1)
- Map6 (microtubule-associated protein 6)
- Mapt (microtubule-associated protein tau)
- Mgarp (mitochondria localized glutamic acid rich protein)
- Mreg (melanoregulin)
- Nde1 (nudE neurodevelopment protein 1)
- Ndel1 (nudE neurodevelopment protein 1 like 1)
- Nefh (neurofilament, heavy polypeptide)
- Nefl (neurofilament, light polypeptide)
- Pafah1b1 (platelet-activating factor acetylhydrolase, isoform 1b, subunit 1)
- Pex14 (peroxisomal biogenesis factor 14)
- Prkcz (protein kinase C, zeta)
- Rab1a (RAB1A, member RAS oncogene family)
- Rasgrp1 (RAS guanyl releasing protein 1)
- Rhot1 (ras homolog family member T1)
- Rhot2 (ras homolog family member T2)
- Spast (spastin)
- Sun1 (Sad1 and UNC84 domain containing 1)
- Sun2 (Sad1 and UNC84 domain containing 2)
- Sybu (syntabulin (syntaxin-interacting))
- Syne2 (spectrin repeat containing, nuclear envelope 2)
- Tmem201 (transmembrane protein 201)
- Trak1 (trafficking protein, kinesin binding 1)
- Trak2 (trafficking protein, kinesin binding 2)
- Trim46 (tripartite motif-containing 46)
- Ubb (ubiquitin B)
- Uchl1 (ubiquitin carboxy-terminal hydrolase L1)
- Vamp7 (vesicle-associated membrane protein 7)
- Wasf1 (WASP family, member 1)

GO term: organelle transport along microtubule
The directed movement of an organelle along a microtubule, mediated by motor proteins. This process begins with the attachment of an organelle to a microtubule, and ends when the organelle reaches its final destination.
Identifier: GO:0072384
Synonyms: microtubule-based organelle localization
Parent terms: is a transport along microtubule; is a establishment of organelle localization
Child terms with annotated genes: nuclear migration along microtubule (7); peroxisome transport along microtubule (1); vesicle transport along microtubule (46); mitochondrion transport along microtubule (32); minus-end-directed organelle transport along microtubule (4); plus-end-directed organelle transport along microtubule (3)
